Organism: Homo sapiens
Source: MSigDB 2026.2.Hs, GO biological process

Members (6):
- CX3CR1 (C-X3-C motif chemokine receptor 1)
- APP (amyloid beta precursor protein)
- LCN2 (lipocalin 2)
- TREM2 (triggering receptor expressed on myeloid cells 2)
- ELK1 (ETS transcription factor ELK1)
- CX3CL1 (C-X3-C motif chemokine ligand 1)

Gene set: GOBP_HIPPOCAMPAL_NEURON_APOPTOTIC_PROCESS
hippocampal neuron apoptotic process
Exact source: GO:0110088
